Organism: Homo sapiens
Source: Harmonizome dataset GO Biological Process Annotations 2015
Set type: biological process

Genes (40):
ABCD1, ACACA, ACACB, ACE, ACSL1, ACSL3, ANXA1, APOE, BDKRB2, CD36, CPT1A, CPT1B, CPT2, DRD2, DRD3, DRD4, FABP1, FABP3, KISS1R, LCN1, LCN12, NMB, NMUR2, PLA2G1B, PLA2G4A,
PLA2G4F, PLA2G5, PLIN2, PNPLA8, PPARG, PRKAA2, PRKAB2, PRKAG2, SLC25A20, SLC27A1, SLC27A2, SLC27A4, SLC27A5, SLC27A6, SPX

Gene list: long-chain fatty acid transport
The directed movement of long-chain fatty acids into, out of or within a cell, or between cells, by means of some agent such as a transporter or pore. A long-chain fatty acid is a fatty acid with a chain length between C13 and C22. (Gene Ontology, GO_0015909)
Link: http://amigo.geneontology.org/amigo/term/GO:0015909
